Organism: Rattus norvegicus
Source: Alliance of Genome Resources disease annotations
Evidence codes: IEA electronic annotation

Associated genes (2):
- Ogdh (oxoglutarate dehydrogenase): implicated via orthology, IEA based on Ogdh1 (Dme)
- Ogdhl (oxoglutarate dehydrogenase L): implicated via orthology, IEA based on Ogdh1 (Dme)

Disease: Yoon-Bellen neurodevelopmental syndrome
A syndrome characterized by onset in the first decade of highly variable neurodevelopmental phenotypes including global developmental delay, intellectual disability, seizures, hearing and visual problems, and ataxia that has material basis in homozygous or compound heterozygous mutation in the OGDHL gene on chromosome 10q11.23.
Identifier: DOID:0070468
Synonyms: YOBELN
Parent terms: is a autosomal recessive disease; is a intellectual disability; is a syndrome; is a Developmental Disease
